# mesonephric duct development (GO:0072177)

Organism: Mus musculus
Source: miEAA, GO Annotations indirect mature

microRNAs (10):
mmu-let-7b-5p mmu-miR-129-5p mmu-miR-1962 mmu-miR-335-3p mmu-miR-344g-3p mmu-miR-3470a mmu-miR-485-5p mmu-miR-760-3p mmu-miR-802-5p mmu-miR-879-5p
